Organism: Homo sapiens
Source: Enrichr library DisGeNET
Set type: genes associated with a disease
Resource: https://www.disgenet.org

Genes (21):
MT-CO3, SMARCB1, MT-CO2, MT-TF, MT-ND1, MT-ND4, MT-TL1, MT-TW, MT-ND5, KCNQ2, SCN2A, MT-TH, MT-TS1, SCN8A, PRRT2, MT-TQ, MT-CO1, KCNQ3, MT-ND6, ATP1A3, MT-TS2

Gene set: Disturbance of consciousness
